# positive regulation of RNA splicing

Organism: Homo sapiens
Source: Harmonizome dataset GO Biological Process Annotations 2025
Set type: biological process
Association: gene-biological process associations from curated gene annotations
Measurement: association by literature curation

Any process that activates or increases the frequency, rate or extent of RNA splicing. (Gene Ontology, GO_0033120)

Genes (37):
- HSPA1A (heat shock protein family A (Hsp70) member 1A)
- RBM20 (RNA binding motif protein 20)
- WDR77 (WD repeat domain 77)
- NUP98 (nucleoporin 98 and 96 precursor)
- RBMXL1 (RBMX like 1)
- ERN1 (endoplasmic reticulum to nucleus signaling 1)
- RBM22 (RNA binding motif protein 22)
- PRMT5 (protein arginine methyltransferase 5)
- DYRK1A (dual specificity tyrosine phosphorylation regulated kinase 1A)
- PIK3R1 (phosphoinositide-3-kinase regulatory subunit 1)
- RBMY1C (RNA binding motif protein Y-linked family 1 member C)
- DNAJC5 (DnaJ heat shock protein family (Hsp40) member C5)
- STH (saitohin)
- SLC38A2 (solute carrier family 38 member 2)
- RBM3 (RNA binding motif protein 3)
- PRDX5 (peroxiredoxin 5)
- SNW1 (SNW domain containing 1)
- RBMY1E (RNA binding motif protein Y-linked family 1 member E)
- RBMY1B (RNA binding motif protein Y-linked family 1 member B)
- DAZAP1 (DAZ associated protein 1)
- ZPR1 (ZPR1 zinc finger)
- POLR2A (RNA polymerase II subunit A)
- CELF4 (CUGBP Elav-like family member 4)
- HABP4 (hyaluronan binding protein 4)
- RBMX (RNA binding motif protein X-linked)
- SETX (senataxin)
- TRA2A (transformer 2 alpha homolog)
- U2AF2 (U2 small nuclear RNA auxiliary factor 2)
- THRAP3 (thyroid hormone receptor associated protein 3)
- NCBP1 (nuclear cap binding protein subunit 1)
- CLNS1A (chloride nucleotide-sensitive channel 1A)
- CELF3 (CUGBP Elav-like family member 3)
- CIRBP (cold inducible RNA binding protein)
- RBMY1D (RNA binding motif protein Y-linked family 1 member D)
- TRA2B (transformer 2 beta homolog)
- RBMY1F (RNA binding motif protein Y-linked family 1 member F)
- HNRNPLL (heterogeneous nuclear ribonucleoprotein L like)

Link: http://amigo.geneontology.org/amigo/term/GO:0033120
